acute intermittent porphyria
Mus musculus, Alliance of Genome Resources disease annotations

An autosomal dominant porphyria that is due to a deficiency of HYDROXYMETHYLBILANE SYNTHASE in the LIVER, the third enzyme in the 8-enzyme biosynthetic pathway of HEME. Clinical features are recurrent and life-threatening neurologic disturbances, ABDOMINAL PAIN, and elevated level of AMINOLEVULINIC ACID and PORPHOBILINOGEN in the urine.

Identifier: DOID:3890
Synonyms: acute intermittent porphyrias; AIP; AIP - acute intermittent porphyria; hydroxymethylbilane synthase deficiency; PBGD deficiencies; PBGD Deficiency
Parent terms: is a acute porphyria; is a Hepatic Porphyrias
Evidence codes: IEA electronic annotation; TAS traceable author statement

Associated genes (2):
- Alas2 (aminolevulinic acid synthase 2, erythroid): marker via orthology, IEA based on ALAS2 (Hsa)
- Hmbs (hydroxymethylbilane synthase): implicated, TAS PMID:8563760; TAS PMID:30615115; TAS (Hmbs<tm1.1Rjde>) PMID:30615115 | implicated via orthology, IEA based on HMBS (Hsa)
